schizophrenia 17
Rattus norvegicus, Rat Genome Database disease ontology annotations

A schizophrenia that has material basis in a mutation of NRXN1 on chromosome 2p16.3.

Identifier: DOID:9009160
Synonyms: SCHIZOPHRENIA SUSCEPTIBILITY LOCUS, CHROMOSOME 2p16-RELATED; SCZD17
Parent terms: is a schizophrenia
Evidence codes: ISO sequence orthology

Genes annotated directly (1):
- Nrxn1 (neurexin 1): ISO from ClinVar; ISO from OMIM
